Organism: Homo sapiens
Source: Human Protein Atlas

Genes (256):
KIAA1191, CCDC198, SUCNR1, C11orf52, ZNF585A, OTOGL, ZYG11A, AQP6, UXS1, SLC17A3, CLN5, HMX2, ATP6V1G3, ZBED3, ZHX3, OR2T10, FRG2C, CUBN, ARSB, LAMTOR5, FBN3, SLC22A6, MCCD1, RIPOR3, ZDHHC6,
SENP8, EMCN, NPHS2, GALNT14, TMEM252, TLN2, SMCO3, MEI4, ARMC7, RNF212B, COL4A4, APELA, MUC20, FMO1, SIM1, SLCO4C1, SLC6A18, ARMH4, CYP24A1, LAMA1, MELTF, CLEC18C, KLHDC7A, WDR72, ARHGEF35,
DEFB1, FBXL5, MIOX, SLC22A2, CLDN16, FLRT3, CLDN19, CRIPTO, GPX3, AIF1L, BICC1, TMEM174, KCNJ1, MRPS6, NEURL2, NOX4, GGTLC3, PTGER3, TMEM101, HAVCR1, SLC14A2, COMMD8, PTPRO, CLNK, PODXL,
CENPS, POLD3, PAX2, CHTF8, SLC16A4, CYS1, FIGNL2, GDF15, PAK4, SMIM32, SLC3A1, MTR, SLC34A1, HOXB6, EVC, GNPDA1, VAV3, SLC30A9, CLDN8, IRX1, TSPAN33, LYG1, HOXB5, TMEM52B, CALB1,
ARHGAP24, FAM24B, CALCR, WDSUB1, TBC1D16, SLC4A11, BDH2, PRR5-ARHGAP8, SLC5A2, HNF1B, SLC12A1, PRKX, SLC13A3, FARP1, TRIP4, CHMP5, CPQ, RHBG, UMOD, PPP1R21, CLCNKB, ENOSF1, SLC6A13, TRIM6, ESM1,
KCP, COA3, THSD7A, ATP6V0D2, MSRA, GDF3, SULT1C2, SPP1, SLC16A12, SLC34A3, CHDH, SMIM34, TMEM72, CRYAA, ENSG00000260272, SLC22A24, CFAP68, TMEM106A, SLC22A11, NPHS1, SLC12A3, SPSB2, FAM167B, TCN2, ACSF2,
GGACT, FREM2, NAT8, FOXI1, PTGER1, METTL9, ATP1B1, KCNJ15, LRRC37A3, ARHGEF28, OXGR1, KCNH6, ENAM, TFCP2L1, INSRR, TSPAN12, PPCS, SLC23A3, CLTRN, CDH6, HELT, URGCP-MRPS24, ATP6V1B1, RAB29, BSND,
SLC22A13, PDE10A, EXOC3L2, SCRN2, FCAMR, PTH1R, SIM2, SLC5A3, GLS, FRMD7, NPL, CA12, SLC13A1, PDZK1, KLRG2, EGF, SLC60A1, PARD6B, SHISA3, TMEM207, SLC4A9, HYKK, SLC17A1, ALX1, AGRN,
TINAG, TMEM213, DHRS4, OSBPL3, PDZK1IP1, LOC128071545, SLC5A12, SLC22A8, FXYD6-FXYD2, BLOC1S5, MPPE1, SLC22A12, WNK4, KIF12, AC011043.1, REN, SLC7A7, ITM2B, CTXN3, FOXI2, KL, AQP2, FXYD2, SEMA5A, BICDL1,
PKHD1, TCF24, PAQR5, S100A5, CNDP2, EMX1, CYP27B1, SCNN1G, CLEC18B, OGG1, DNPH1, PAPLN, PTPRQ, SLC5A10, DCDC2, FXYD4, GINM1, SFXN2, KIFC3, NPR3, TRPV5, ATP6V0A4, CLCNKA, RAB11FIP3, ZNF433,
CLEC18A, FAM151A, SLC7A13, CDH16, CTSH, BBOX1

Gene class: Tissue expression cluster 72: Kidney - Transmembrane transport
